Organism: Homo sapiens
Source: Human Phenotype Ontology gene annotations

Genes with this phenotype in their diseases (1):
- PSAT1 (phosphoserine aminotransferase 1): PSAT deficiency (OMIM:610992, 2/2)

Phenotype: Decreased CSF serine concentration
Abnormally decreased levels of serine in cerebrospinal fluid.
Identifier: HP:0500228
Synonyms: Low serine levels in cerebrospinal fluid
Parent terms: is a Abnormal CSF serine concentration
